Organism: Mus musculus
Source: miEAA, miRWalk GO mature

microRNAs (49):
mmu-let-7b-5p, mmu-let-7d-5p, mmu-miR-122-5p, mmu-miR-124-3p, mmu-mir-132, mmu-miR-132-3p, mmu-miR-133a-3p, mmu-miR-133a-5p, mmu-miR-136-5p, mmu-miR-148a-3p, mmu-miR-149-5p, mmu-miR-155-5p, mmu-miR-15a-5p, mmu-miR-16-5p, mmu-miR-17-5p, mmu-miR-181a-1-3p, mmu-miR-181a-5p, mmu-miR-195a-5p, mmu-miR-1a-3p, mmu-miR-206-3p, mmu-miR-210-3p, mmu-miR-223-3p, mmu-miR-23a-3p, mmu-miR-24-3p, mmu-miR-26a-5p,
mmu-miR-27b-3p, mmu-miR-297a-5p, mmu-miR-29b-3p, mmu-miR-30a-5p, mmu-miR-30d-5p, mmu-miR-30e-5p, mmu-miR-324-3p, mmu-miR-340-5p, mmu-miR-34a-5p, mmu-miR-34b-5p, mmu-miR-34c-5p, mmu-miR-362-5p, mmu-miR-375-3p, mmu-miR-381-3p, mmu-miR-425-5p, mmu-miR-449a-5p, mmu-miR-451a, mmu-miR-495-3p, mmu-miR-497a-5p, mmu-miR-503-5p, mmu-miR-696, mmu-miR-758-3p, mmu-miR-7b-5p, mmu-miR-9-5p

microRNA set: GO0043524 negative regulation of neuron apoptotic process
